Organism: Drosophila melanogaster
Source: Gene Ontology annotations
Aspect: biological process
Evidence codes: IEA electronic annotation; IPI physical interaction

Genes annotated directly (2):
- eIF3d1 (eukaryotic translation initiation factor 3 subunit d1): involved in, IEA
- eIF3d2 (eukaryotic translation initiation factor 3 subunit d2): involved in, IEA

Shown not to apply (1):
- Pym (Partner of Y14 and Mago): involved in, IPI with Cbp20 PMID:24967911; IPI with pAbp PMID:24967911

GO term: cap-dependent translational initiation
The process where the cap structure, composed of a 7- methylguanosine (m7G) group and associated cap-binding proteins, located at the 5' end of an mRNA molecule, which serves as a molecular tag that marks the spot where the 40S ribosomal subunit, is recruited and will then scan in a 5' to 3' direction until an AUG codon is encountered in an appropriate sequence context to initiate mRNA translation.
Identifier: GO:0002191
Parent terms: is a cytoplasmic translational initiation
